# MP:0001547 abnormal lipid level

Organism: Mus musculus
Source: Enrichr library MGI Mammalian Phenotype 2017
Set type: genes associated with a phenotype

Genes (80):
Abca2, Abcg1, Abcg4, Abhd5, Acer1, Acot13, Adgrf5, Adipoq, Agps, Alox12b, Alpi, Apoc1, Apoe, Asah2, Atxn2, Bhmt, Bmal1, Cacna1b, Cav1, Cd44, Cers3, Chkb, Cpt1c, Csf2, Scp2,
Cyp11a1, Dagla, Daglb, Dgat2, Dgkb, Dhcr7, Eci1, Edaradd, Ephx2, Fabp1, Fads1, Fgf21, Flg, Galc, Gba2, Gpx1, Grhl3, Helz2, Hsd17b4, Il10, Irs1, Lama2, Lcat, Lep, Lepr,
Lipa, Lpin1, Lrrk2, Mstn, Psap, Mttp, Neu4, Npc1, Npc2, Pemt, Pex7, Pikfyve, Pld2, Plvap, Pon3, Ppard, Prkab1, Ptpn11, Cd36, Scarb1, Scd1, Sgms2, Slc27a1, Slc27a5, Smpd3, Snrk,
Sptlc1, Sptlc2, Tlr4, Ugt8a
